# prepuce

Organism: Homo sapiens
Source: Harmonizome dataset TISSUES Curated Tissue Protein Expression Evidence Scores
Set type: tissue
Association: protein-tissue associations by integrating evidence from manual literature curation
Measurement: association by literature curation

A fold of skin that covers the glans of the penis. (BRENDA Tissue and Enzyme Source Ontology, BTO_0001113)

Genes (62):
ABCC8, ADGRE5, ADH7, AKT1, ARID5A, ARID5B, BDKRB2, CCL11, CCL13, CD44, CD86, CDC123, CDSN, CNOT9, COA8, COL17A1, COL9A2, CPOX, DLX3, DLX4, DSC1, DSC3, DSG1, DSP, DUSP1,
DUSP6, EGR1, EXOC4, FGF9, FGFR1, FLG, FLG2, GBP2, GCLC, GSK3A, HMOX1, IFIT3, KRT10, LORICRIN, LTBP2, MGST1, MTHFD1, NFIB, NFIX, PCMT1, PDGFRA, PLXNC1, PTPRK, PTX3, SCEL,
SCFD1, SERPING1, SPINK6, TGM3, TGM5, TNFRSF10B, TNFRSF10C, TNFRSF10D, TRUB1, TUBB, UBE2S, YY1
